GO term: polarized epithelial cell differentiation
Species: Macaca mulatta
Database: Gene Ontology annotations
Description: The process in which a relatively unspecialized cell acquires specialized features of a polarized epithelial cell. The polarized epithelial cell can be any of the cells within an epithelium where the epithelial sheet is oriented with respect to the planar axis.
Identifier: GO:0030859
Parent terms: is a epithelial cell differentiation; part of morphogenesis of a polarized epithelium
Child terms with annotated genes: establishment of epithelial cell apical/basal polarity (9)
Aspect: biological process
Evidence codes: IEA electronic annotation

Genes annotated directly (2):
- A0A1D5QGH4: involved in, IEA
- ZDHHC7 (zinc finger DHHC-type palmitoyltransferase 7): involved in, IEA

Further genes annotated to more specific terms (9):
OPHN1, SYNE4, RHOA, SH3BP1, NHERF1, MYO9A, MSN, CDC42, CAMSAP3
